RNA folding (GO:0034337)
Homo sapiens, miEAA, GO Annotations indirect mature

microRNAs (3):
hsa-miR-106b-3p, hsa-miR-124-3p, hsa-miR-455-3p
